Gene list: PMC5669851-oncotarget-08-81825-s004.xls-up TAD Vs NA-Unnamed 13
Species: Homo sapiens
Database: Enrichr library Rummagene signatures
Study: PMC5669851
Set type: gene sets mined from supplementary tables of open-access papers
Resource: https://rummagene.com/

Labelled up (145):
AHCY AP1M2 AP2S1 AP4S1 APP ARFGEF3 ARSG ASPH ASPHD1 ATP9A ATRIP BAX CACTIN CARHSP1 CARMIL1 CCL24 CCSER2 CD44 CDK13 CDYL2 CFAP251 CFLAR CLSPN CNKSR3 CNOT11
COL1A1 COL1A2 COL6A3 COPG1 COPZ2 CREB3L2 CRPPA CTNNA2 DENND4A DTNA DYRK1A EIF2S2 ELP3 ENO1 ERI3 EZH1 FAM169A FBXL13 FBXL4 FBXO7 FKBP5 FLNA FMN1 GANC GNB1
GRAMD1B HAPSTR1 HNRNPH1 HS3ST3A1 HSPG2 HYCC1 IFI30 IL20RB IL4R INPP5D ITGAL JARID2 LDAH MCTP1 MLLT10 MRPL38 MSR1 MT1X MT2A MYH9 NCR1 NEK4 NMRAL1 NPEPPS NRIP1
NSFL1C NUP188 ODR4 PAN3 PCMT1 PDE4B PDE8A PGPEP1 PIGN PKD1 PKM PLPP1 PLXNC1 PNKD POLR2A POPDC1 PRB1 PRB2 PRB3 PRB4 PRH1 PRH2 PROSER3 PTK2 PTPRF
PTPRM PUM1 PUM3 RAB5C RABGGTA RBM27 RELL1 RFC4 RHBDD1 RNF213 RPS8 RREB1 SAMD8 SCARB1 SEC62 SECISBP2 SERINC5 SIAE SLC1A5 SLC26A11 SLC26A7 SLC29A2 SLC8A1 SMN1 SMN2
TBC1D14 TBC1D4 TBP TDG THBS1 TM7SF3 TMEM116 TMOD3 TOM1L2 TPRA1 TPST2 UBE2H UBR1 UMPS WBP2NL WDR37 XPO6 ZEB1 ZMIZ1 ZZEF1
